Mitochondrial complex III deficiency
Homo sapiens, Enrichr library Rare Diseases AutoRIF Gene Lists

Set type: genes associated with a disease
Resource: https://amp.pharm.mssm.edu/geneshot/

Genes (15):
CYC1 UQCRC2 SRI BCS1L MT-CYB HESX1 TTC19 UQCC3 ETFDH UQCRQ LYRM7 UQCRFS1 TRIO UQCC2 UQCRB
